Transcription factor: ZNF26 (zinc finger protein 26)
Species: Homo sapiens
Database: DoRothEA, low-confidence levels D and E
Confidence scale: A (highest, curated) to E (lowest, predicted from motifs or co-expression)

Confidence E, positive mode of regulation (521):
AARSD1, ABHD18, ACTR3B, ACTR5, ADAT2, ADPGK, AGAP4, AGAP6, AGAP9, AHI1, AKAP17A, AKAP8, ALG13, ALG9, ALPK1, ANAPC2, ANGEL2, ANGPTL3, ANKDD1A, ANKHD1, ANKLE2, ANKMY1, ANKRD13C, ANKRD36, ANKRD36B,
ANKS3, ARFGAP1, ARGLU1, ARK2N, ARL6IP4, ARMC8, ASB14, ASB3, ASXL1, ATAD2B, ATAD3B, ATAD5, ATAT1, ATP6V0A2, ATP9B, ATXN3, ATXN7, AVL9, B3GAT2, BBS5, BCL2L15, BCLAF1, BCLAF3, BIN3, BRD9,
BRF1, BTAF1, C19orf48P, C1orf159, C1orf52, C8orf44, CA5A, CCAR2, CCDC150, CCDC32, CCDC57, CCNH, CCNL1, CCNL2, CCNT2, CCZ1, CDK17, CDK5RAP1, CDRT4, CENATAC, CENPP, CEP57, CEP83, CEP95, CERS5,
CFAP69, CHD1, CHD1L, CHD2, CHFR, CHMP4A, CIAO1, CLASRP, CLEC2D, CNBD2, CNOT2, CNOT9, CNTD1, COA1, COG3, COLQ, CORO7, COX18, CPSF4, CRTC2, CSNK2B, CSTF3, CTDSPL2, CWC25, CWF19L1,
DCAF16, DCUN1D2, DDHD1, DDX39B, DDX47, DDX51, DDX55, DELE1, DHODH, DNAH1, DNAH14, DNAH17, DNAJC2, DNHD1, DOP1A, DPH1, DPH7, DPY19L3, DUS1L, DUS3L, E4F1, ECD, EDRF1, EEF1AKMT2, EIF2B5,
EIF4A1, ELK4, EML4, ENOSF1, ENTPD4, EOGT, EOLA2, EP400P1, ERCC5, ERVK3-1, EWSR1, EXOG, EXOSC10, EXOSC2, EXOSC8, EXOSC9, FAM133B, FAM209A, FAM91A1, FBXL12, FBXO4, FBXW7, FKTN, FLVCR1, FNBP4,
FOXJ3, FUS, FYRD1, G2E3, GCFC2, GEN1, GGA3, GLMN, GOLGA8A, GON4L, GPATCH1, GPATCH2, GPHRA, GSAP, GTF2H4, GTF2IRD2, GTF3C2, HAUS7, HMGXB3, HNRNPA1L2, HNRNPA3, HNRNPD, HNRNPDL, HNRNPH1, HNRNPL,
HPS4, HPX, HSPBAP1, ILF3, ILKAP, INO80B, INO80D, INSYN2A, IQCB1, IRAK4, IRF9, IST1, KANSL3, KCNAB3, KCNH8, KCTD13, KDM4C, KHDC4, KIN, KIR3DX1, KLHDC4, LARP4B, LAS1L, LGALS8, LRIG2,
LRRC39, LRRC70, LSM8, LTO1, LUC7L, LUC7L2, MAML1, MAN2C1, MAPK8, MAPK8IP3, MAPKAPK5, MARCHF1, MARK3, MCF2L2, MCM9, MDM4, MED6, METTL17, METTL2B, METTL3, MFSD8, MIX23, MOK, MON2, MRRF,
MSH5, MSTO1, MTF2, MTPAP, MXD3, MYH3, MYO19, NAA16, NAA25, NAA35, NAPG, NASP, NDST2, NDUFAF5, NECAP1, NELFCD, NEMP1, NEU3, NFATC2IP, NGDN, NIT2, NKTR, NOC3L, NOP58, NPIPB11,
NPIPB3, NPIPB4, NPIPB5, NR2C1, NRDE2, NT5C3A, NUP107, NUP155, NUP43, NUP58, NUP85, ODF2L, ODR4, ORC2, OSGEP, OVGP1, PACRGL, PAN3, PAQR6, PARP14, PAXBP1, PCED1A, PCF11, PCGF3, PDE6C,
PDE8A, PELI1, PHF11, PI4K2B, PIAS2, PIGG, PIGH, PIGL, PINK1, PIP5K1A, PKD2L2, PMF1, PNN, POFUT2, POGLUT1, POLR3F, POM121C, PPHLN1, PPP4R3A, PPWD1, PRKAB1, PRKRIP1, PRPF3, PRPF38A, PRPF38B,
PRPF39, PRR3, PSTK, PSTPIP2, PTPN2, QTRT1, RAB2B, RABGGTB, RAD54L2, RAPGEF6, RARS2, RASA2, RBAK, RBBP6, RBM19, RBM25, RBM26, RBM28, RBM3, RBM34, RBM39, RBM5, REV1, RFWD3, RFX8,
RINT1, RLF, RMP64, RNF149, RPAIN, RPS6KB1, SAAL1, SAP30BP, SARNP, SCFD1, SCML1, SEC22A, SEC61A2, SECISBP2, SENP5, SENP6, SETD4, SFPQ, SFSWAP, SIAH1, SLC11A2, SLC13A3, SLC20A1, SLC25A13, SLC25A14,
SLC25A17, SLC25A28, SLC30A7, SLC35H1, SLC4A5, SMARCD1, SMC5, SMN1, SMURF1, SMURF2, SNAPC4, SNRPA1, SPATA6L, SPDYA, SPG7, SREK1, SRRT, SRSF10, SRSF11, SRSF2, SRSF4, SRSF5, SRSF7, SS18, SS18L1,
STK31, STRADA, STX18, SUPV3L1, TADA2A, TAF11, TAF1D, TAF2, TARBP1, TAS2R14, TATDN2, TBC1D32, TBCE, TBP, TCERG1, TDG, TENT2, TENT4A, TEX10, THOC1, THUMPD2, TIGD1, TIMM23B, TMEM138, TMEM161B,
TMEM168, TMEM212, TMEM259, TMEM266, TMEM267, TMEM41B, TMEM86B, TMPRSS9, TNFRSF10B, TOP3A, TPH1, TRAPPC6B, TRIM38, TRIM56, TRIT1, TRMT11, TRMU, TSEN54, TTC13, TTC17, TTC19, TUT1, TVP23A, TVP23C, TXNRD3,
TYW5, U2AF1, UFM1, UNC5CL, USF1, USP15, USP16, USP3, USP45, USPL1, UTP15, UTP6, VCPKMT, VPS33B, WDPCP, WDR33, WDR74, WDR75, WDR90, WDR91, WHR1, YJU2B, YTHDC2, ZBED5, ZBTB35,
ZBTB43, ZC3H11D, ZC3H8, ZCCHC8, ZDHHC6, ZFYVE27, ZMYM2, ZMYM5, ZMYM6, ZNF10, ZNF121, ZNF124, ZNF140, ZNF141, ZNF160, ZNF195, ZNF202, ZNF207, ZNF224, ZNF226, ZNF235, ZNF251, ZNF254, ZNF263, ZNF274,
ZNF276, ZNF280C, ZNF3, ZNF300, ZNF333, ZNF33A, ZNF343, ZNF345, ZNF354B, ZNF394, ZNF431, ZNF432, ZNF44, ZNF451, ZNF461, ZNF506, ZNF529, ZNF530, ZNF548, ZNF566, ZNF578, ZNF587, ZNF600, ZNF621, ZNF655,
ZNF662, ZNF7, ZNF700, ZNF706, ZNF721, ZNF736, ZNF75A, ZNF773, ZNF782, ZNF783, ZNF789, ZNF791, ZNF8, ZNF814, ZNF841, ZNF875, ZNF91, ZNG1A, ZNG1C, ZNG1E, ZNG1F
